# Meningoencephalocele

Organism: Homo sapiens
Source: DisGeNET, all sources
Class: Congenital Abnormality

Score 0.1 to 0.3 (5):
FKTN LARGE1 POMT1 POMT2 FKRP

Score below 0.1, mostly text-mined (2):
CSF2, LAMC2

UMLS: C0266456
